Organism: Homo sapiens
Source: DSigDB
Evidence: approved drug, PubChem bioassay activity

Targets (1):
- CYP2D6 (cytochrome P450 family 2 subfamily D member 6 (gene/pseudogene)): IC50 0.1 uM

Compound: doxapram
